# phospholipid transfer activity

Organism: Gallus gallus
Source: Gene Ontology annotations
Aspect: molecular function
Evidence codes: IBA biological aspect of ancestor; IEA electronic annotation

Removes a phospholipid from a membrane or a monolayer lipid particle, transports it through the aqueous phase while protected in a hydrophobic pocket, and brings it to an acceptor membrane or lipid particle.

Genes annotated directly (3):
- VPS13D (vacuolar protein sorting 13 homolog D): enables, IBA
- VPS13A (vacuolar protein sorting 13 homolog A): enables, IBA
- VPS13C (vacuolar protein sorting 13 homolog C): enables, IBA

Genes annotated directly: enables, IEA (8):
ABCA1 ESYT1 MTTP MTTPL PITPNB PITPNM1 PLTP VAT1

Further genes annotated to more specific terms (13):
TRIAP1 SCP2 OSBPL5 OSBPL11 ABCA3 OSBPL8 CPTP PRELID3B PRELID3A OSBPL10 TMEM63B OSBPL9 PRELID1

Identifier: GO:0120014
Synonyms: phospholipid carrier activity
Parent terms: is a lipid transfer activity
Child terms with annotated genes: phosphatidylcholine transfer activity (5); sphingomyelin transfer activity (2); phosphatidylglycerol transfer activity (1); phosphatidylserine transfer activity (6); ceramide 1-phosphate transfer activity (1); phosphatidylethanolamine transfer activity (1); phosphatidic acid transfer activity (5)
